3'(2'),5'-bisphosphate nucleotidase activity
Caenorhabditis elegans, Gene Ontology annotations

Catalysis of the reaction: adenosine 3',5'-bisphosphate + H2O = adenosine 5'-phosphate + phosphate.

Identifier: GO:0008441
Synonyms: 3'(2'),5' bisphosphate nucleotidase activity
Parent terms: is a nucleotidase activity
Aspect: molecular function
Evidence codes: IBA biological aspect of ancestor; IEA electronic annotation

Genes annotated directly (2):
- pas-7 (Proteasome subunit alpha type-3): enables, IBA
- bpnt-1 (3'(2'),5'-bisphosphate nucleotidase 1): enables, IEA; IBA
